KDM2B (lysine demethylase 2B)
Homo sapiens, ChEA3 tissue library, cervix

Content: genes co-expressed with the factor in samples of this tissue

Co-expressed genes (300):
PRKCD, TUBGCP2, CNNM2, RFX1, GET4, FAM3A, TIMM50, MNT, TFR2, STAT5A, NOS1AP, PTCH1, ALDH16A1, AF146191.6, CECR2, TRPV1, RDH13, EPS15L1, PPP1R37, GARRE1, MAST3, GALM, MSRB1, SIDT2, SDC3,
WWP2, SLC38A7, IQSEC1, DMWD, ZNF444, SNX8, MICOS10P3, RALGDS, XXBAC-BPGBPG34I8.2, MON1B, RIMKLA, GCNT3, LLGL2, EMC10, OR10G3, SRCIN1, ARID3A, MGRN1, NCOA1, LTBP4, WNT3, TUBB3P2, SIN3B, SBK2, GTF2IP3,
SULT1A1, CTB-50L17.10, MYO9B, PCSK6, KIAA1210, HAGH, DUX4L29, RP11-278L15.4, RP11-441A11.1, MAP2K2, DOT1L, RP11-43P5.1, PIDD1, KCNMB1, CNGA2, RP11-388K12.3, AL355480.2, CTD-2331H12.9, RP11-598D12.2, SOX13, PNCK, HOOK2, OR8Q1P, MAPKAPK5P1, LIPH,
MAP2K7, NUP210P1, MTCO3P27, AL354828.1, DAGLB, BICDL1, DCUN1D3, MVP, ZSCAN2, CTD-2210A23.1, COG7, OSBPL9P3, EFR3B, ERBB3, PHKBP2, RP1-197O17.3, RP11-593P24.4, SMARCC2, CSK, CICP27, ZNF414, RP11-565H13.3, MAU2, RP11-432M8.12, NCOR1P3,
AARD, MIER2, CLN3, TRPM2, KMT2B, LHX2, PPM1F, NOG, AP2A2, KLHL33, AC009286.1, PRDM1, USP24P1, NDUFS7, SLC16A8, TBC1D17, BCDIN3D, RP11-503N18.5, TTC39C, CHEK2P5, EXD3, WBP1LP10, RP11-93O17.2, CITED2, AC009477.7,
LIMK1, STRADBP1, ZNF219, SMPX, MTHFD2P1, HAUS5, NKAP, RP11-1281K21.10, CASP3P1, TNK2, RARRES2P6, ABHD12B, FBXL14, GNPTG, MATK, CHST12, CNNM4, RP11-318G8.1, RPL9P33, PTGIR, PLEKHM1P1, GPR157, AP1M1, RP11-279E1.1, CRX,
KLLN, RUNDC1, RP11-347C12.3, GFOD2, NYAP2, RP11-726G23.2, VRK3, AC004866.3, LONRF2P1, CTB-56J15.1, ERCC4, HDHD3, AC010492.4, NF1P5, RP13-644M16.1, SSU72L3, ULK1, ACSL5, WNK4, GABBR2, TFAP4, AP000889.2, CTD-2335L22.6, LA16C-2F2.5, LA16C-60G3.5,
NF1P3, OR7D1P, RP11-1277H1.3, RP11-340I6.4, RP11-468N14.10, RP11-61K20.1, RP11-94P11.3, SSU72L1, FLYWCH1, ABCD4, MLLT10P2, LL22NC03-30E12.10, EPN1, FTLP13, SLC37A1, ST3GAL2, RP11-728D14.6, TFAP2C, MDGA2, OR4L1, RP11-321E2.10, RP11-554D14.1, OR8A3P, RP11-473P24.2, CTNNA2,
DPPA4, HNRNPA1P54, RAB39A, CCNYL3, SYDE1, AF228730.5, RP11-372E1.7, ABHD17AP7, DADB-110M10.7, DAMA-236L13.19, DEFB126, LL22NC03-123E1.5, RP11-222O23.1, RP11-234P3.4, RP11-401F2.2, RP11-434J24.3, RP11-58O3.1, RP6-43L17.2, XXBAC-BPG32J3.19, UNC93B1, RP1-63P18.2, CTB-23I7.1, PPP1R3G, UTF1, RP11-175I6.1,
MPST, HNRNPA1P40, TRMT9B, RAF1P1, RP11-652G5.1, KCND1, DBNDD1, OR51AB1P, NDUFB4P4, RP5-965K10.3, RPGRIP1, CCDC27, REXO1L8P, SFI1, COQ8A, FCGR2A, NELFA, SQSTM1P1, PTPN23, LINC03042, ATP6V0D1, PARD6B, RP11-560A7.1, EXTL3, RP11-662I13.1,
ZNF341, FBRSL1, LRP5, GCNT4, SPATA13, SLC29A4, TMEM221, KRTAP13-2, RP11-107E21.1, DPP9, FRG2JP, SP2, BTBD9, FOXD2, TNFSF15, FNBP1, CNKSR2, KRTAP19-8, PCDH9, GPR85, MRPL49P2, IFT122, NME1P1, TRAV8-2, RAD52,
MICALL2, SETD1B, NDUFS5P2, RSKR, IL27RA, TRGJ1, TRGJ2, RP11-140C18.2, C2CD2L, CNR2, BARHL2, RP4-639J15.2, MARCHF9, E2F2, GRIPAP1, RP11-44N17.2, DHODH, KXD1, RP11-704M14.2, PPM1N, TCP11X2, UBTFL9, BNIP3P32, RP11-697E23.1, IGLV8OR8-1
